# metanephric glomerular mesangial cell proliferation involved in metanephros development

Organism: Bos taurus
Source: Gene Ontology annotations
Aspect: biological process
Evidence codes: IEA electronic annotation

The multiplication or reproduction of glomerular mesangial cells in the metanephros, resulting in the expansion of the population.

Genes annotated directly (1):
- PDGFRB (platelet derived growth factor receptor beta): involved in, IEA

Identifier: GO:0072262
Parent terms: is a glomerular mesangial cell proliferation; is a cell proliferation involved in metanephros development; part of metanephric glomerular mesangium development
